Gene group: Carbon-halide lyases (CHALYA)
Species: Drosophila melanogaster
Database: FlyBase gene groups
Identifier: FBgg0000825
Parent terms: subgroup of Lyases (LYA)

Members (1):
- GstD1 (Glutathione S transferase D1)
